# Macroorchidism

Organism: Homo sapiens
Source: Human Phenotype Ontology gene annotations

The presence of abnormally large testes.

Genes with this phenotype in their diseases (20):
- PDE11A (phosphodiesterase 11A): Carney complex (ORPHA:1359, occasional)
- IL1RAPL1 (interleukin 1 receptor accessory protein like 1): intellectual developmental disorder, X-linked 21 (OMIM:300143, 1/4)
- TBC1D7 (TBC1 domain family member 7): Isolated megalencephaly (ORPHA:2477, frequent)
- TSHB (thyroid stimulating hormone subunit beta): Isolated thyroid-stimulating hormone deficiency (ORPHA:90674, frequent)
- MED12 (mediator complex subunit 12): intellectual developmental disorder, X-linked, syndromic, Lujan-Fryns type (OMIM:309520); Lujan-Fryns syndrome (ORPHA:776, frequent)
- CLIC2 (CLIC family member 2): X-linked intellectual disability-cardiomegaly-congestive heart failure syndrome (ORPHA:324410, occasional)
- MECP2 (methyl-CpG binding protein 2): X-linked intellectual disability-psychosis-macroorchidism syndrome (OMIM:300055); X-linked intellectual disability-psychosis-macroorchidism syndrome (ORPHA:3077, very frequent)
- LHCGR (luteinizing hormone/choriogonadotropin receptor): Familial peripheral male-limited precocious puberty (ORPHA:3000, occasional)
- ARX (aristaless related homeobox): Partington syndrome (ORPHA:94083, frequent)
- GNAS (GNAS complex locus): McCune-Albright syndrome (ORPHA:562, frequent)
- PRKAR1A (protein kinase cAMP-dependent type I regulatory subunit alpha): Carney complex (ORPHA:1359, occasional)
- H4C5 (H4 clustered histone 5): Tessadori-Van Haaften neurodevelopmental syndrome 3 (OMIM:619950, 1/17)
- NF1 (neurofibromin 1): 17q11.2 microduplication syndrome (ORPHA:139474, occasional)
- UPF3B (UPF3B regulator of nonsense mediated mRNA decay): Lujan-Fryns syndrome (ORPHA:776, frequent)
- RBMX (RNA binding motif protein X-linked): intellectual developmental disorder, X-linked, syndromic, Shashi type (OMIM:300238, 7/7); X-linked intellectual disability, Shashi type (ORPHA:85286, very frequent)
- FMR1 (fragile X messenger ribonucleoprotein 1): Fragile X syndrome (ORPHA:908, very frequent)
- AGA (aspartylglucosaminidase): aspartylglucosaminuria (OMIM:208400); Aspartylglucosaminuria (ORPHA:93, frequent)
- CHD8 (chromodomain helicase DNA binding protein 8): intellectual developmental disorder with autism and macrocephaly (OMIM:615032, 2/3)
- AKT1 (AKT serine/threonine kinase 1): Proteus syndrome (ORPHA:744, occasional)
- ZDHHC9 (zDHHC palmitoyltransferase 9): Lujan-Fryns syndrome (ORPHA:776, frequent)

Further genes annotated to more specific terms (1):
CYP19A1

Identifier: HP:0000053
Synonyms: Large testicles; Large testis
Parent terms: is a Abnormality of the testis size
Child terms with annotated genes: Macroorchidism, postpubertal (2); Congenital macroorchidism (1)
